thiamine metabolic process
Saccharomyces cerevisiae S288C, Gene Ontology annotations

The chemical reactions and pathways involving thiamine (vitamin B1), a water soluble vitamin present in fresh vegetables and meats, especially liver.

Identifier: GO:0006772
Synonyms: thiamin metabolic process; thiamin metabolism; thiamine metabolism; vitamin B1 metabolic process; vitamin B1 metabolism
Parent terms: is a primary alcohol metabolic process; is a thiamine-containing compound metabolic process
Child terms with annotated genes: thiamine biosynthetic process (13); thiamine catabolic process (1)
Aspect: biological process
Evidence codes: IEA electronic annotation; IEP expression pattern

Genes annotated directly (1):
- PET18 (Pet18p): involved in, IEP PMID:10383756

Genes annotated directly: involved in, IEA (4):
THI20, THI21, THI22, THI80

Further genes annotated to more specific terms (9):
THI11 THI6 THI4 PHO3 SNZ2 THI12 SNZ3 THI13 THI5
